3-hydroxybutyrate dehydrogenase activity
Pseudomonas aeruginosa PAO1, Gene Ontology annotations

Catalysis of the reaction: (R)-3-hydroxybutanoate + NAD+ = acetoacetate + H+ + NADH.

Identifier: GO:0003858
Parent terms: is a oxidoreductase activity, acting on the CH-OH group of donors, NAD or NADP as acceptor
Aspect: molecular function
Evidence codes: IEA electronic annotation

Genes annotated directly (1):
- bdhA (3-hydroxybutyrate dehydrogenase): enables, IEA
